microRNA set: GUF1
Species: Homo sapiens
Database: miEAA, NPInter precursor

microRNAs (2):
hsa-mir-216b, hsa-mir-196a-2
